rno-miR-196a-5p
Rattus norvegicus, miRDB v6.0

Method: targets predicted by MirTarget, scored from 50 to 100; a score above 80 is most likely real

Predicted targets, score 80 to 90 (17):
Ap4s1, Aqp4, Art2b, Atp7b, Bola1, Chd6, D2hgdh, Elavl4, Hoxc8, Kcnab1, Mgat4a, Nme4, Nxpe3, Pnpo, Polr3d, Rdx, Vsnl1

Predicted targets, score 90 to 100 (9):
Ccdc47, Eri2, Fnip1, Gata6, Gpr155, Hoxb7, Ptprc, Vcan, Zmynd11
